Organism: Homo sapiens
Source: miEAA, NPInter mature

microRNAs (1):
hsa-miR-106a-3p

microRNA set: RP11-363J20.2
